Salivary Gland Neoplasms
Rattus norvegicus, Rat Genome Database disease ontology annotations

Tumors or cancer of the SALIVARY GLANDS.

Identifier: DOID:9003216
Synonyms: Salivary Gland Neoplasm
Parent terms: is a salivary gland disease; is a Mouth Neoplasms
Child terms with annotated genes: pleomorphic adenoma (1); salivary gland cancer (7)
Evidence codes: ISO sequence orthology

Genes annotated directly (48):
- Marcks (myristoylated alanine rich protein kinase C substrate): ISO from CTD PMID:16762588
- Son (SON DNA and RNA binding protein): ISO from CTD PMID:16762588
- Prkd1 (protein kinase D1): ISO from CTD PMID:25240283
- Serpinf1 (serpin family F member 1): ISO from CTD PMID:16762588
- Fanca (FA complementation group A): ISO from CTD PMID:16762588
- Gucy1a1 (guanylate cyclase 1 soluble subunit alpha 1): ISO from CTD PMID:16762588
- Igfbp2 (insulin-like growth factor binding protein 2): ISO from CTD PMID:16762588
- Pygb (glycogen phosphorylase B): ISO from CTD PMID:16762588
- Krt15 (keratin 15): ISO from CTD PMID:16762588
- Cdkn1a (cyclin-dependent kinase inhibitor 1A): onset, ISO PMID:11103935
- Gins2 (GINS complex subunit 2): ISO from CTD PMID:16762588
- Krt5 (keratin 5): ISO from CTD PMID:16762588
- Jag1 (jagged canonical Notch ligand 1): ISO from CTD PMID:16762588
- Neto2 (neuropilin and tolloid like 2): ISO from CTD PMID:16762588
- Homer3 (homer scaffold protein 3): ISO from CTD PMID:16762588
- Chaf1b (chromatin assembly factor 1 subunit B): disease progression, ISO PMID:21109952
- Slc24a3 (solute carrier family 24 member 3): ISO from CTD PMID:16762588
- Isyna1 (inositol-3-phosphate synthase 1): ISO from CTD PMID:16762588
- Pcsk1n (proprotein convertase subtilisin/kexin type 1 inhibitor): ISO from CTD PMID:16762588
- Vcan (versican): ISO from CTD PMID:16762588
- Sox4 (SRY-box transcription factor 4): ISO from CTD PMID:16762588
- Mlc1 (modulator of VRAC current 1): ISO from CTD PMID:16762588
- Pdzk1 (PDZ domain containing 1): ISO from CTD PMID:16762588
- Aspm (assembly factor for spindle microtubules): ISO from CTD PMID:16762588
- Fat1 (FAT atypical cadherin 1): ISO from CTD PMID:16762588
- Wnt5b (Wnt family member 5B): ISO from CTD PMID:16762588
- Efhd1 (EF-hand domain family, member D1): ISO from CTD PMID:16762588
- Rbfox2 (RNA binding fox-1 homolog 2): ISO from CTD PMID:16762588
- Mier2 (MIER family member 2): ISO from CTD PMID:16762588
- Mark2 (microtubule affinity regulating kinase 2): ISO from CTD PMID:16762588
- Sox11 (SRY-box transcription factor 11): ISO from CTD PMID:16762588
- En1 (engrailed homeobox 1): ISO from CTD PMID:16762588
- Cdh1 (cadherin 1): ISO from CTD PMID:17520682
- Dapk1 (death associated protein kinase 1): ISO from CTD PMID:16762588
- Gas6 (growth arrest specific 6): ISO from CTD PMID:16762588
- Gas2 (growth arrest-specific 2): ISO from CTD PMID:16762588
- Ccnd1 (cyclin D1): ISO from CTD PMID:16762588
- Itgb4 (integrin subunit beta 4): ISO from CTD PMID:16762588
- Dtl (denticleless E3 ubiquitin protein ligase adapter): ISO from CTD PMID:16762588
- Xrcc1 (X-ray repair cross complementing 1): severity, ISO PMID:33202356
- Espl1 (extra spindle pole bodies like 1, separase): ISO from CTD PMID:16762588
- St3gal4 (ST3 beta-galactoside alpha-2,3-sialyltransferase 4): ISO from CTD PMID:16762588
- Top2a (DNA topoisomerase II alpha): ISO from CTD PMID:16762588
- Bcl11a (BCL11 transcription factor A): ISO from CTD PMID:16762588
- Aqp1 (aquaporin 1): ISO from CTD PMID:16762588
- Irx4 (iroquois homeobox 4): ISO from CTD PMID:16762588
- Anxa7 (annexin A7): ISO PMID:17708571
- Fgf8 (fibroblast growth factor 8): ISO PMID:9840935

Further genes annotated to more specific terms (8):
- Uchl1 (ubiquitin C-terminal hydrolase L1)
- Ptgs1 (prostaglandin-endoperoxide synthase 1)
- Pik3r1 (phosphoinositide-3-kinase regulatory subunit 1)
- Plag1 (PLAG1 zinc finger)
- Mir155 (microRNA 155)
- Gon4l (gon-4 like)
- Mtus1 (microtubule associated scaffold protein 1)
- Kdr (kinase insert domain receptor)
